Set: regulation of microglial cell migration
Species: Homo sapiens
Database: Harmonizome dataset GO Biological Process Annotations 2023
Link: http://amigo.geneontology.org/amigo/term/GO_1904139
Set type: biological process
Association: gene-biological process associations from curated gene annotations
Measurement: association by literature curation

Genes (7):
- CX3CR1 (C-X3-C motif chemokine receptor 1)
- CX3CL1 (C-X3-C motif chemokine ligand 1)
- P2RY12 (purinergic receptor P2Y12)
- TREM2 (triggering receptor expressed on myeloid cells 2)
- CCL3 (C-C motif chemokine ligand 3)
- CSF1 (colony stimulating factor 1)
- P2RX4 (purinergic receptor P2X 4)
